Organism: Bacillus subtilis 168
Source: iModulonDB, dataset modulome
Method: independent component analysis of an RNA expression compendium
Expression variance explained: 1.19%

Member genes:
- amyE (BSU_03040): alpha-amylase
- mtlR (BSU_04160): transcriptional activator, PRD-type [Transcription]
- dctP (BSU_04470): C4-dicarboxylate transport protein [Intracellular trafficking and secretion]
- yerA (BSU_06560): unknown [Nucleotide transport and metabolism]
- yerB (BSU_06570): unknown [Function unknown]
- yerC (BSU_06580): unknown [Function unknown]
- opuE (BSU_06660): proline transporter
- yesL (BSU_06940): unknown [Function unknown]
- yesM (BSU_06950): two-component sensor kinase [Signal transduction]
- treP (BSU_07800): trehalose-specific [[category|SW 1.2.2|PTS]] permease, EIIBC component [Carbohydrate transport and metabolism]
- treA (BSU_07810): phospho-alpha-glucosidase
- treR (BSU_07820): transcription repressor ([SW|GntR family]) [Transcription]
- acoR (BSU_08100): transcriptional activator (for [[protein|1118A21CC581B0470EC6E7C178F2523CDCA70F93]]-dependent promoter) [Transcription]
- sspH (BSU_08110): small acid-soluble spore protein (minor) [Function unknown]
- malP (BSU_08200): maltose-specific [[category|SW 1.2.2|PTS]], EIICB
- glpF (BSU_09280): glycerol facilitator [Carbohydrate transport and metabolism]
- glpK (BSU_09290): glycerol kinase [Energy production and conversion]
- yhaX (BSU_09830): spore coat protein [Function unknown]
- yjcZ (BSU_11809): unknown
- yjdB (BSU_11990): unknown
- manR (BSU_12000): transcriptional activator, PRD-type [Carbohydrate transport and metabolism]
- ykzK (BSU_12539): unknown
- ykoM (BSU_13340): unknown [Transcription]
- sr1 (BSU_14629): small regulatory RNA, regulatory peptide
- yncC (BSU_17630): unknown
- dhaS (BSU_19310): aldehyde dehydrogenase (NAD) [Energy production and conversion]
- cccA (BSU_25190): cytochrome c550 [Energy production and conversion]
- yqaO (BSU_26240): unknown [Function unknown]
- yrpDX (BSU_26826): expressed polypeptide of unknown function
- bofC (BSU_27750): forespore regulator of the sigma-K checkpoint [Function unknown]
- csbX (BSU_27760): unknown
- yrbE (BSU_27770): unknown [Function unknown]
- abf2 (BSU_28510): alpha-L-arabinofuranosidase [Carbohydrate transport and metabolism]
- lcfA (BSU_28560): long chain acyl-CoA synthetase [Lipid transport and metabolism]
- cstA (BSU_28710): putative pyruvate transporter, carbon starvation-induced protein [Signal transduction]
- acuA (BSU_29690): Gcn5-related N-acetyltransferase [Transcription]
- acuB (BSU_29700): unknown [Function unknown]
- acuC (BSU_29710): [[protein|6671E7D85E99D349679F0E9D825DC035D10FFD2E]] deacetylase [Chromatin structure and dynamics]
- ytcP (BSU_30170): polygalacturonan and rhamnogalacturonan [SW|ABC transporter] (permease) [Carbohydrate transport and metabolism]
- melR (BSU_30260): transcriptional regulator ([SW|LacI family]) [Transcription]
- melE (BSU_30270): [SW|ABC transporter] (binding protein) [Carbohydrate transport and metabolism]
- melD (BSU_30280): [SW|ABC transporter] (permease) [Inorganic ion transport and metabolism]
- melC (BSU_30290): sugar [SW|ABC transporter] [Inorganic ion transport and metabolism]
- rhaA (BSU_31180): L-rhamnose isomerase [Carbohydrate transport and metabolism]
- rhaM (BSU_31190): mutarotase [Carbohydrate transport and metabolism]
- rhaB (BSU_31200): rhamnulokinase [Carbohydrate transport and metabolism]
- rhaEW (BSU_31220): bifunctional-rhamnulose-phosphate aldolase/L-lactate dehydrogenase [Lipid transport and metabolism]
- yugN (BSU_31330): unknown [Function unknown]
- ganQ (BSU_34140): galactotriose [SW|ABC transporter] (permease) [Inorganic ion transport and metabolism]
- ganP (BSU_34150): galactotriose [SW|ABC transporter] (permease) [Inorganic ion transport and metabolism]
- ganS (BSU_34160): galactotriose [SW|ABC transporter], binding protein [Carbohydrate transport and metabolism]
- rbsR (BSU_35910): transcriptional repressor ([SW|LacI family]) [Transcription]
- rbsK (BSU_35920): ribokinase [Coenzyme transport and metabolism]
- rbsD (BSU_35930): ribose [SW|ABC transporter] (membrane protein) [Carbohydrate transport and metabolism]
- rbsA (BSU_35940): ribose [SW|ABC transporter] (ATP-binding protein) [Carbohydrate transport and metabolism]
- rbsC (BSU_35950): ribose ABC transporter (permease) [Carbohydrate transport and metabolism]
- glcR (BSU_36300): transcriptional repressor ([SW|DeoR family]) [Transcription]
- sacA (BSU_38040): phosphosucrase [Carbohydrate transport and metabolism]
- sacP (BSU_38050): sucrose-specific [[category|SW 1.2.2|PTS]] permease, EIIBC component
- ywcE (BSU_38130): holin [Function unknown]
- ywcA (BSU_38240): unknown [Function unknown]
- ywbH (BSU_38320): holin-like protein [Function unknown]
- ywbG (BSU_38330): holin-like auxilary protein [Cell wall/membrane/envelope biogenesis]
- licA (BSU_38570): lichenan-specific [[category|SW 1.2.2|PTS]], EIIA component [Carbohydrate transport and metabolism]
- licC (BSU_38580): lichenan-specific lichenan-specific [[category|SW 1.2.2|PTS]], EIIC component
- licB (BSU_38590): lichenan-specific [[category|SW 1.2.2|PTS]], EIIB component [Carbohydrate transport and metabolism]
- msmX (BSU_38810): multiple sugar [SW|ABC transporter ](ATP-binding protein)
- bglS (BSU_39070): endo-beta-1,3-1,4 glucanase [Cell wall/membrane/envelope biogenesis]
- bglH (BSU_39260): phospho-beta-glucosidase [Carbohydrate transport and metabolism]
- bglP (BSU_39270): beta-glucoside permease of the [SW|phosphotransferase systems|phosphotransferase system] [Carbohydrate transport and metabolism]
- abn2 (BSU_39330): endo-1,5-alpha-L-arabinosidase
- hutP (BSU_39340): transcriptional antiterminator [Transcription]
- nupC (BSU_39410): pyrimidine nucleoside transport protein
- yxeI (BSU_39540): penicillin acylase [Cell wall/membrane/envelope biogenesis]
- iolD (BSU_39730): formation of 5-deoxy-D-glucuronic acid (3rd reaction) [Amino acid transport and metabolism]
- iolC (BSU_39740): formation of 2-deoxy-5-keto-gluconic acid-6-phosphate (5th reaction) [Carbohydrate transport and metabolism]
- iolB (BSU_39750): formation of 2-deoxy-5-keto-gluconic acid (4th reaction) [Carbohydrate transport and metabolism]
- iolA (BSU_39760): methylmalonate-semialdehyde dehydrogenase (acylating)
- gntR (BSU_40050): transcriptional repressor of the gluconate operon [Transcription]
- gntK (BSU_40060): gluconokinase [Carbohydrate transport and metabolism]
- gntP (BSU_40070): gluconate permease
- yydK (BSU_40130): transcriptional regulator ([SW|GntR family]) [Transcription]

iModulon: CcpA-1 iModulon
Regulator: CcpA
Category: Carbon Metabolism
Overlap with the known regulon: precision 72%, recall 23%
